Organism: Mus musculus
Source: miEAA, GO Annotations indirect mature

microRNAs (8):
mmu-miR-1941-5p, mmu-miR-3069-3p, mmu-miR-3095-3p, mmu-miR-3102-3p, mmu-miR-3112-5p, mmu-miR-376b-3p, mmu-miR-377-3p, mmu-miR-378a-3p

microRNA set: regulation of T cell cytokine production (GO:0002724)
